Organism: Homo sapiens
Source: Gene Ontology annotations
Aspect: molecular function
Evidence codes: IDA direct assay; IPI physical interaction

Genes annotated directly (5):
- CCL27 (C-C motif chemokine ligand 27): enables, IPI with UniProtKB:P51678 PMID:12538707
- CCL11 (C-C motif chemokine ligand 11): enables, IDA (has input CCR3) PMID:11425309
- CCL24 (C-C motif chemokine ligand 24): enables, IDA (has input CCR3) PMID:11425309
- CCL26 (C-C motif chemokine ligand 26): enables, IDA (has input CCR3) PMID:11425309
- NARS1 (asparaginyl-tRNA synthetase 1): enables, IDA PMID:30171954

GO term: CCR3 chemokine receptor binding
Binding to a CCR3 chemokine receptor.
Identifier: GO:0031728
Synonyms: eosinophil eotaxin receptor binding
Parent terms: is a CCR chemokine receptor binding
